Organism: Xenopus laevis
Source: Gene Ontology annotations
Aspect: biological process
Evidence codes: ISS sequence or structural similarity

Genes annotated directly (1):
- aup1.S: acts upstream of or within, ISS

GO term: protein localization to lipid droplet
A process in which a protein is transported to, or maintained in, a location on or within a lipid droplet.
Identifier: GO:1990044
Synonyms: protein localisation to adiposome; protein localisation to lipid body; protein localisation to lipid droplet; protein localisation to lipid particle; protein localization to adiposome; protein localization to lipid body
Parent terms: is a protein localization to organelle
